# Etv5 (ets variant 5) (part 2 of 2)

Organism: Mus musculus
Source: UniBind robust binding sites
Method: ChIP-seq peaks with a well-placed motif match, within 1000 bases of a transcription start site; from most of the collection's experiments

Genes with a site, most supported first, continued:
Ubfd1, Ears2, Plk1, ENSMUSG00000086942, Eif3c, Gm25579, Cd2bp2, Zfp553, Zfp688, Fus, Ate1, Dhx32, Fank1, Mki67, Gm16201, Bet1l, Ric8a, Gm45785, Rplp2, Mob2, Arhgef18, Trappc5, Gm45231, Arglu1, Mir7654,
Ankrd10, Mir7238, Arhgef7, Grtp1, ENSMUSG00000099338, Erich1, ENSMUSG00000074461, Gins4, Letm2, ENSMUSG00000043794, Fnta, Plpbp, ENSMUSG00000091154, Rab11fip1, Ubxn8, Rbpms, Eri1, Triml2, Cfap97, Slc25a4, Acsl1, Cbr4, Atp13a1, Zfp866, Gatad2a,
Cope, Ddx49, Mast3, Arrdc2, Ccdc124, Myo9b, Haus8, Rab8a, Gm16091, Noazfp, Gipc1, Gm26887, Zswim4, Gins3, Tk2, Utp4, Chtf8, Derpc, Pdf, Terf2, Mir7075, Wwp2, Ddx19b, Cox4i1, Emc8,
Gm27021, Slc7a5, ENSMUSG00000074052, Tcf25, Taf5l, Gm26397, Tomm20, Itgb1, Yap1, Panx1, Med17, Zfp558, Zfp426, Zfp846, Fbxl12os, Gm48069, Fbxl12, Tyk2, Keap1, Smarca4, Prkcsh, Odad3, Elof1, ENSMUSG00000111856, Vps26b,
Ncapd3, Hspa8, Vps11, Ube4a, Cep164, Zpr1, Drd2, Sik2, Snupn, Man2c1, Man2c1os, Ulk3, Clk3, 4930461G14Rik, Lrrc49, Kif23, Fem1b, Plekho2, Trip4, Csnk1g1, Ppib, Fbxl22, Polr2m, Rwdd2a, Pgm3,
Atp1b3, Cep63, Anapc13, Uba5, Acad11, Rpl29, Parp3, Rrp9, Rbm6, Gpx1, Gm37401, Klhdc8b, Ccdc71, Qars1, Gm37714, ENSMUSG00000103785, Shisa5, Dhx30, Smarcc1, Ptpn23, Setd2, Cnot10, Cmtm6, Azi2, Gorasp1,
Ttc21a, Slc25a38, Ulk4, ENSMUSG00000110863, 1110059G10Rik, Kif15, Wdr45, Gm45208, Alg13, Tceanc, Hccs, Gm15246, Rrs1, Vcpip1, Gm39590, Sgk3, Cspp1, Eloc, D030040B21Rik, Spata31e2, Phf3, Gm26788, Imp4, Vma22, Arhgef4,
Smim39, Fam168b, Uggt1, Chst10, Cnot11, Tpp2, Tex30, Ercc5, Dnah7b, Myo1b, Sf3b1, 1700066M21Rik, 4930558J18Rik, Kctd18, Sgo2a, Clk1, Orc2, Gm15834, Tmem237, ENSMUSG00000097573, Gm37737, Ino80d, Ino80dos, Eef1b2, Ndufs1,
Mettl21a, Gm28982, Pikfyve, Idh1, Rpe, ENSMUSG00000101387, Rpl37a, Tmbim1, Zfp142, Bcs1l, Cnppd1, Retreg2, Mrpl44, Rhbdd1, Mff, ENSMUSG00000097564, Ccl20, Agap1, Cops8, Twist2, Capn10, Gin1, Ppip5k2, Ddx18, Ccnt2,
2900009J06Rik, Dars1, Snrpe, Ube2t, Csrp1, ENSMUSG00000097448, Dennd1b, Gm37045, Zbtb41, Lamc1, Xpr1, Lhx4, Qsox1, Fam20b, Cacybp, 4933417C20Rik, Scyl3, Tiprl, Mpc2, Dcaf6, Pogk, Mpz, Sdhc, Dedd, Tstd1,
Alyref2, ENSMUSG00000091993, ENSMUSG00000094668, Gm37450, Vangl2, Exo1, Sccpdh, Sde2, Wdr26, Lbr, Trp53bp2, ENSMUSG00000073482, Dusp10, 1700056E22Rik, Spata17, Gpatch2, Smyd2, ENSMUSG00000097416, Mthfd1l, Lrp11, Tab2, Epm2a, Utrn, Ltv1, Abracl,
Reps1, Ccdc28a, ENSMUSG00000096977, Bclaf1, ENSMUSG00000069713, Mtfr2, ENSMUSG00000037535, Gm9767, Tmem200a, Trmt11, Dse, Nt5dc1, Cdk19, Ascc3, Gcc2, Edar, Eif4ebp2, Gm48086, Ddx21, Gm47257, Ctnna3, Ado, Fam13c, Zwint, Snrpd3,
Gucd1, Gstt2, Slx9, Cfap410, Rrp1, Polrmt, Rnf126, Midn, Pwwp3a, Tcf3, Klf16, Abhd17a, Gm29093, Timm13, Dapk3, ENSMUSG00000053603, Atcay, Sirt6, Gm10778, AU041133, ENSMUSG00000112110, Zfp938, Hcfc2, Washc4, Polr3b,
ENSMUSG00000097309, Ric8b, Prdm4, Hsp90b1, Ttc41, ENSMUSG00000092686, ENSMUSG00000054027, Nedd1, Dusp6, Cep290, Tmtc3, E2f7, Krr1, Tbc1d15, Thap2, Zfc3h1, Gm26579, Frs2, Hmga2, Gm48435, Coxfa4l2, ENSMUSG00000040195, ENSMUSG00000087163, Naca, Nabp2,
Rpl41, Rps26, Patz1, Limk2, Rnf185, 8430429K09Rik, Morc2a, Tug1, Rnf215, Castor1, Zpbp, Plek, Cnrip1, Tmem17, Cct4, Ahsa2, 1700030C12Rik, Gm47279, Asb3, Erlec1, Fbxw11, Insyn2b, Slu7, Ccnjl, Thg1l,
Rack1, Gm25296, Sqstm1, Hnrnph1, Gm12660, Uqcrq, Rad50, Mfap3, Fam114a2, Sap30l, 2010001A14Rik, ENSMUSG00000084223, Gm12258, Trim11, 2310058D17Rik, Zkscan17, 4933439C10Rik, Cops3, Nt5m, Shmt1, Mapk7, Epn2, Sack1g, Ubb, ENSMUSG00000087120,
Zfp287, Elac2, Stx8, Cfap52, Mfsd6l, Ctc1, Polr2a, 2810408A11Rik, Neurl4, Mir195a, Mir497b, Mir497, Bacc1, Gm12319, Camta2, Zfp3, C1qbp, Med31, 4930563E22Rik, Zzef1, Cyb5d2, Atp2a3, Ncbp3, P2rx5, Tsr1,
Nxn, Rab34, Pigs, ENSMUSG00000084969, Tefm, Tmem132e, ENSMUSG00000081342, Hnf1b, Appbp2, Appbp2os, Brip1, Brip1os, Rnft1, Vmp1, Ptrh2, Ska2, Prr11, Rad51c, Tex14, Srsf1, Gm11508, Rsad1, Lrrc59, Ppp1r9b, Phb1,
Snf8, Ube2z, Snx11, Lasp1, Med1, Pgap3, Erbb2, Mien1, Gm12352, Nr1d1, Rara, Rab5c, Mlx, Psmc3ip, Psme3, Rundc1, Gm27029, Ptges3l, Gpatch8, ENSMUSG00000086283, Gjc1, Nmt1, Spata32, Plekhm1, Wnt3,
Limd2, ENSMUSG00000075480, Ddx42, Ccdc47, Snord104, Gm22711, ENSMUSG00000105884, Polg2, Smurf2, ENSMUSG00000099125, Gna13, Gm11696, Arsg, Slc16a6, Prkar1a, Cpsf4l, Mrpl58, Armc7, Llgl2, Unk, ENSMUSG00000054418, Tnrc6c, Rbfox3, Cbx8, Nptx1,
Gm11762, Pcyt2, Gps1, Rfng, Dus1l, Tex19.1, Cybc1, Qtgal, Gm18387, Ldah, Zfp996, Cpsf3, ENSMUSG00000062352, Iah1, Ywhaq, Gm4419, Gm19196, Taf1b, Rps7, Rnaseh1, Bzw2, Dock4, Zfp277, Ppp2r3c, Prorp,
Foxa1, Trappc6b, Lrfn5, Arf6, ENSMUSG00000052673, Gm26709, Cdc50b, Zbtb1, Zbtb25, Plekhh1, Rad51b, Dcaf4, Ptgr2, Isca2, Npc2, Ttll5, Erg28, Ift43, Tmed8, Samd15, 4930474N09Rik, Calm1, Golga5, Lyset, Moap1,
Ubr7, Gm20604, Gon7, Gm28051, ENSMUSG00000021101, Tunar, Gm34785, Rcor1, Coa8, Bag5, Tmem179, Clba1, Cdca4, Brf1, 9230104M06Rik, Tedc1, Pfkp, Gtpbp4, Larp4b, Mplkip, Sugct, Cdk13, Vps41, Amph, Trim27,
Pgbd1, ENSMUSG00000085788, C230035I16Rik, H1f4, Gm22452, H2bc4, H2ac6, Nqo2, Ripk1, Serpinb6a, Slc22a23, Prpf4b, ENSMUSG00000113170, Gm47732, Snrnp48, Nol7, Mcur1, Cap2, ENSMUSG00000114752, ENSMUSG00000091383, Cks2, Thoc3, Lman2, Grk6, Golm1,
Gm3604, ENSMUSG00000095876, Zfp369, Ptdss1, Mterf3, Zfp58, Zfp748, 9430065F17Rik, Clptm1l, Trip13, Brd9, ENSMUSG00000112964, Ccnh, Rasa1, Homer1, Wdr41, Zbed3, Gcnt4, Marveld2, Kdg4, Cenph, Pik3r1, Erbin, Nln, Sgtb,
Slc38a9, Parp8, Emb, Gm17509, Mrps30, ENSMUSG00000097411, Il3ra, Gm48860, Zswim8, Ap3m1, Adk, Polr3a, Il17rd, Stimate, Nek4, Timm23, Parg, Ghitm, ENSMUSG00000115209, Ddhd1, Mir5131, Gmfb, Samd4, ENSMUSG00000115410, ENSMUSG00000021846,
Supt16, ENSMUSG00000097533, Ngdn, Jph4, Carmil3, Dcaf11, ENSMUSG00000053588, Rnf31, Psme2, Gmpr2, Nedd8, Tinf2, Gm49067, Gm8971, Ift88, Il17d, Micu2, ENSMUSG00000097303, Rcbtb1, Wdfy2, Mir8098, Neil2, Xkr6, Ccdc25, Trim35,
1700001G11Rik, 9930012K11Rik, Bmp1, Sucla2, Cog3, Tpt1, Gm4285, Gpalpp1, Nufip1, Serp2, ENSMUSG00000084431, Sugt1, Fbxl3, Obi1, Rimoc1, Gm2093, Nipbl, Sub1, Gm49240, Marchf11, ENSMUSG00000115138, Mtdh, Laptm4b, Rpl30, ENSMUSG00000115685,
Nipal2, Gm49397, Klf10, Slc25a32, Dcaf13, Zfpm2, Eif3e, Ebag9, Eif3h, Utp23, Rad21, Taf2, Zhx2, Fam91a1, Tyw2, Ndufb9, Tatdn1, Lratd2, ENSMUSG00000097493, Gm37947, ENSMUSG00000099295, Cyrib, ENSMUSG00000116289, Chrac1, ENSMUSG00000116256,
4933427E11Rik, Jrk, ENSMUSG00000099034, Tigd5, Fbxl6, Slc52a2, Slc33a2, Commd5, Zfp647, 1110038F14Rik, Myh9, Gm22107, Eif3d, Gm36738, Eif3l, Cbx7, Sgsm3, Mrtfa, Rangap1, Xrcc6, Desi1, Snu13, Cyb5r3, Gm49463, Prr5,
ENSMUSG00000086424, Tbc1d22a, Creld2, Alg12, Chkb, ENSMUSG00000079242, Gm44502, Shank3, Gxylt1, Ccnt1, ENSMUSG00000091050, Mcrs1, 1700120C14Rik, Nckap5l, Smarcd1, Cox14, Tmprss12, Tfcp2, Nr4a1, Zfp740, Gm9918, Aaas, Gm36246, Hoxc9, ENSMUSG00000005983,
Ift38, ENSMUSG00000103481, Tfap4, Anks3, Dnaaf8, Pmm2, Tmem186, Tekt5, Zc3h7a, Rsl1d1, 2610020C07Rik, Bfar, Pphln1-ps1, Ube2v2, Mzt2, Dnm1l, Top3b, Snap29, Pi4ka, Med15, Tango2, Comt, Txnrd2, Hira, Mrpl40,
Magef1, Vps8, Map3k13, 1300002E11Rik, Tra2b, Gm15651, Eif4a2, Rfc4, ENSMUSG00000116733, Ccdc50, Gm49757, Gm49756, Umps, Gm15829, Ccdc14, Polq, Lrrc58, Poglut1, Spice1, Nectin3, Dppa2, Cip2a, Dzip3, Nfkbiz, Rpl24,
Gm28037, Trmt10c, Tfg, Tomm70a, Arl13b, Gm49604, Cfap298, ENSMUSG00000116607, ENSMUSG00000085337, Son, Gart, Itsn1, Cryzl1, Psmg1, Mpc1, Sft2d1, 4930506C21Rik, Gm49987, 1700010I14Rik, Pabpc6, Prkn, Pacrg, Map3k4, 4732491K20Rik, Igf2r,
ENSMUSG00000089525, Wtap, Zfp51, Gm49691, Zfp229, Zfp13, Hcfc1r1, Thoc6, Amdhd2, Tsc2, Nthl1, Zfp598, Meiob, Ube2i, Jmjd8, Rhot2, Capn15, 1700022N22Rik, Pgap6, Fam234a, Crebrf, Ggnbp1, Bak1, Smim29, ENSMUSG00000116884,
Snrpc, Tcp11, Rpl10a, Gm49889, Slc26a8, Srsf3, Gm16196, Ppil1, Gm50068, Mtch1, Wdr4, Gm50103, Adamts10, Rab11b, ENSMUSG00000090952, B3galt4, Brd2, H2-DMa, Nelfe, Skic2, Flot1, Dhx16, Abcf1, H2-T3, Ppp1r11,
Zfp57, ENSMUSG00000106106, Cenpq, Mmut, Supt3, Gtpbp2, Cnpy3, Pex39, Rpl7l1, Ubr2, Foxp4, Nfya, Oard1, Tbc1d5, Ubxn6, Mydgf, Uhrf1, Ptprs, Clpp, Efna5, Fbxl17, Fer, A930002H24Rik, Ralbp1, Ankrd12,
Tgif1, Gm9320, Arhgef33, Gm10190, Map4k3, ENSMUSG00000054957, Thumpd2, Lrpprc, Srbd1, Rhoq, Epcam, Msh6, Mettl4, 2700099C18Rik, Svil, Ccny, Impact, Rnf138, Zscan30, Galnt1, Rprd1a, Gm50265, Gm24432, Fam13b, ENSMUSG00000088059,
Mir1949, Snhg4, Ecscr, Gm41693, Pura, Zmat2, Pcdha5, Gm10544, Pcdhga2, Pcdhga10, Gm26672, Pcdhga11, Pcdhga12, Diaph1, Fchsd1, Rnf14, Gm23205, Spry4, ENSMUSG00000118257, Arhgap26, Gm15334, Yipf5, Ap3s1, Atg12, Dtwd2,
Gm16283, Cep120, Tcof1, Slc26a2, Nars1, Afg3l2, Elac1, Hdhd2, Atp5f1a, Epg5, Adnp2, Hsbp1l1, Zfp236, Gm10524, Zfp407, Mrpl21, Ighmbp2, Gstp1, Coro1b, Gm50230, Ankrd13d, Dpp3, Rab1b, Mus81, ENSMUSG00000117966,
Ap5b1, Map3k11, Pcnx3, Scyl1, Gm37376, Arl2, Rasgrp2, Mir5046, Gm53015, Gpr137, Bad, Dnajc4, B3gat3, Tut1, Mrpl16, Zfand5, Dock8, Plpp6, Spata6l, Insl6, Uhrf2, ENSMUSG00000076300, Ifit2, Fgfbp3, Btaf1,
Slc35g1, Pgam1, Hps1, Gm16244, Got1, Entpd7, Cutc, Cox15, Chuk, Gm35460, 1700039E22Rik, Mrpl43, Twnk, Wbp1l, Nt5c2, Ina, Taf5, Stn1, Sfr1, Gsto2, Zdhhc6, Vti1a, Dclre1a, Nhlrc2, Tdrd1,
Shtn1, Nmt2, Cdnf, Msantd7, Hspa14, Frmd4a, Pfkfb3, Arl5b, Nsun6, Zmynd19, Anapc2, Ssna1, Ubac1, Snapc4, Gm13563, Surf2, Surf1, Wdr5, Gm25541, Gm13421, Barhl1, Setx, Urm1, Zer1, Kyat1,
Tor1b, Gpr107, D330023K18Rik, Dpm2, Ttc16, Ptrh1, Lmx1b, Mapkap1, Rabgap1, Zbtb26, Zeb2, Orc4, Mbd5, Gpd2, ENSMUSG00000054181, Marchf7, Mettl5, ENSMUSG00000085735, Cdca7, Sp3, Wipf1, Atf2, Ift70b, Ift70a2, Plekha3,
Ube2e3, Dusp19, Itgav, Zdhhc5, ENSMUSG00000097187, Mtch2, Kbtbd4, Ndufs3, Slc39a13, ENSMUSG00000087018, Phf21a, Tspan18, Accs, Gm10801, Bdnf, Gm20638, Emc4, Cdin1, Gm13977, Fsip1, Eif2ak4, Ankrd63, Plcb2, Rad51, Spint1,
Ino80, Ndufaf1, Rpap1, Haus2, Lrrc57, Trp53bp1, Pdia3, Catsper2, Hypk, Serinc4, Ciao1, Tmem127, Dusp2, Fahd2a, ENSMUSG00000093203, ENSMUSG00000085485, Ubox5, Fastkd5, Atrn, ENSMUSG00000085566, Pcna, ENSMUSG00000087377, Chgb, Mkks, Slx4ip,
Gm56450, Kif16b, Kat14, Pet117, Kiz, ENSMUSG00000086509, Foxa2, Csnk2a1, Mcts2, Pdrg1, Tm9sf4, Tspyl3, Dnmt3b, ENSMUSG00000079000, Ggt7, Edem2, Eif6, Gm16098, Nfs1, Romo1, Epb41l1, Nnat, Tti1, Rprd1b, Dhx35,
Oser1, ENSMUSG00000099632, Serinc3, 0610039K10Rik, Tomm34, Stk4, Sys1, Gm14302, Gm20458, Trp53rka, Zmynd8, ENSMUSG00000085274, Trp53rkb, Znfx1, Zfas1, Gm25878, ENSMUSG00000098430, Spata2, Mocs3, Dpm1, ENSMUSG00000093752, Cyp24a1, Pfdn4, Aurka, Cstf1,
Ctsz, Prelid3b, Taf4, 4921531C22Rik, Gm17180, Gid8, Srms, Gmeb2, Zgpat, Arfrp1, Dnajc5, Rgs19, Snx16, Rbis, Nceh1, Mecom, Pik3ca, Gm15574, Zfp267, Nhlrc3, Proser1, Supt20, Exosc8, Alg5, Commd2,
Slc33a1, Mfsd1, Nmd3, Serpini1, Pdcd10, Plrg1, Tmem154, Gm45790, Gatb, ENSMUSG00000085527, Rps3a1, Gm37933, Kirrel1, Mrpl24, Nes, Khdc4, Gm43714, Rusc1, Slc50a1, ENSMUSG00000086389, Rab13, Rps27, Crtc2, Ints3, Psmd4,
Cdc42se1, Mllt11, Gm128, Mrps21, C920021L13Rik, Bola1, Txnip, Pias3, Rnf115, Polr3c, Gdap2, Wdr3, Sike1, Dennd2c, Hipk1, Cttnbp2nl, Ddx20, Gnai3, Stxbp3, Eeig2, ENSMUSG00000105509, Dph5, A930005H10Rik, Slc72a1, Rwdd3,
Usp53, Mettl14, Ugt8a, Larp7, Zgrf1, Egf, Slc9b1, Cisd2, Ube2d3, 4930539J05Rik, Adh5, Eif4e, Mir1956, Pkn2, Gm43646, Lrriq3, Fpgt, Zranb2, ENSMUSG00000105834, Rps20, Gm24016, Sdcbp, Rab2a, Rad54b, Decr1,
Nbn, Osgin2, Faxc, Klhl32, Mdn1, ENSMUSG00000081592, Pm20d2, Zfp292, Mob3b, Tzmp1, Topors, Ndufb6, Smu1, Nol6, Ube2r2, Dcaf12, Dctn3, Pigo, Stoml2, Gne, Rnf38, Zbtb5, 1700055D18Rik, Exosc3, Xpa,
Anp32b, Tbc1d2, Gabbr2, Galnt12, Alg2, Smc2, Smc2os, Elp1, Abitram, Ptpn3, Pakap, Susd1, Ptbp3, ENSMUSG00000046145, Slc31a2, Snapc3, Rps6, Klhl9, Gm26566, Patj, Kank4, Usp1, Usp24, Ttc22, Tmem59,
Tceanc2, Magoh, Czib, Zyg11b, Tut4, Orc1, Prpf38a, Kti12, Stil, Mob3c, C530005A16Rik, Nasp, Hyi, Med8, Szt2, P3h1, Zmpste24, Mtf1, Cdca8, Airim, Dnali1, Snip1, Meaf6, Gm12932, Mrps15,
Zmym6, Smim12, Rbbp4, Zbtb8os, Tmem234, Eif3i, 1700003M07Rik, Pef1, Ythdf2, Gmeb1, Phactr4, Med18, Eya3, Rpa2, Map3k6, Tmem222, Kdf1, Nudc, Arid1a, Gm13061, Cnksr1, Pdik1l, Tmem50a, Fuca1, ENSMUSG00000059291,
Usp48, Ddost, Tmco4, ENSMUSG00000087943, ENSMUSG00000092909, Gm52956, Sdhb, Spen, Fblim1, Fhad1, Zfp988, Zfp933, Miip, Fv1, Nppb, Tardbp, Ciroz, Pgd, Eno1, Nol9, Tas1r1, Ssu72, Sdf4, B3galt6, Cldn12,
Crot, ENSMUSG00000099209, Gm37153, Phtf2, Tmem60, Armc10, Fbxl13, Psmc2, Dnajc2, ENSMUSG00000106269, Slc4a2, Nub1, 1700096K18Rik, Gm43610, Garem2, 3110082J24Rik, Zfp513, Zfp512, ENSMUSG00000106950, Mrpl33, Pisd, Ywhah, Gm43851, Man2b2, Zfp518b,
ENSMUSG00000029089, Adgra3, Gm42460, Gm3716, Klhl5, Smim14, Gm43552, ENSMUSG00000107195, N4bp2, ENSMUSG00000106978, ENSMUSG00000107125, Ociad1, Hopx, Rest, Mob1b, Sdad1, Ccng2, Naa11, ENSMUSG00000097516, Prdm8, Gm43592, Pcgf3, Gtpbp6, Pole, Pxmp2,
Cryba4, Lhfpl7, Coro1c, Usp30, Kctd10, Ube3b, Gm57857, Mlec, Dynll1, ENSMUSG00000086368, ENSMUSG00000094377, Suds3, ENSMUSG00000086047, Acad10, Brap, Pheta1, ENSMUSG00000104719, Hvcn1, Gm38102, Diablo, Sbno1, ENSMUSG00000099144, Ddx55, Gtf2h3, Eif2b1,
Zfp11, Sbds, Tyw1, Gm42885, Eif4h, Nsun5, Rhbdd2, Styxl1, Mdh2, Lrwd1, Alkbh4, Pop7, 9130604C24Rik, Mospd3, ENSMUSG00000105408, Ppp1r35, Zfp68, Gm42815, Gm42424, Ints1, Mafk, Papolb, ENSMUSG00000097287, Aimp2, ENSMUSG00000079109,
Gtf3a, Pan3, 2210417A02Rik, Pds5b, Rfc3, Gm42642, Pon3, Phf14, LOC118567373, Calu, Atp6v1f, Gm43293, Cyren, Dgki, Fam131b, Arhgef5, Gm44731, Lrrc61, Ccdc126, Snx10, Evx1os, Chn2, Scrn1, Gars1, Tigd2,
Foxi3, Chmp3, ENSMUSG00000107406, Rnf181, Mat2a, Particl, Hk2, Aup1, Htra2, Mogs, Ino80b, Bola3, Cct7, Pradc1, Egr4, C87436, Aplf, E230015B07Rik, Isy1, Rab7, Xpc, Lsm3, Rbsn, Eogt, Gm44065,
Tmf1, Shq1, Trnt1, Arl8b, Grm7, Gm20387, Rad18, Ogg1, Gm15492, Tatdn2, Atg7, Timp4, ENSMUSG00000042087, Bms1, Dcp1b, Wnt5b, Fbxl14, Atp6v1e1, M6pr, Nanog, Necap1, Mrpl51, Ncapd2, Ltbr, Itfg2,
Lrp6, Apold1, Wbp11, BC049715, Gm11077, Stk38l, Bicd1, Cacng8, Gm9567, Cnot3, ENSMUSG00000085039, Tsen34, Mboat7, Rpl28, Ube2s, Nat14, Zfp28, Zfp606, Chmp2a, Ube2m, Meis3, Npas1, Calm3, Mill2, Sympk,
Foxa3, Eml2, Mir330, Opa3, Ppm1n, Zfp180, Zfp112, Zfp235, Tescl, Phldb3, Pafah1b3, Megf8, Lipe, 4732471J01Rik, Bckdha, Exosc5, Itpkc, Zfp59, Zfp850, Psmc4, Supt5, Zfp383, Capns1, Gm26810, Alkbh6,
E130208F15Rik, Proser3, Mir9769, Lsr, Fam187b, Garre1, ENSMUSG00000086631, Cep89, Faap24, Nudt19, ENSMUSG00000097509, Uri1, Ccne1, 1600014C10Rik, Pop4, Gm28453, Zfp619, 2610021A01Rik, Zfp141, Zfp715, 1700008O03Rik, Atf5, ENSMUSG00000074141, Nup62, Rps11,
Pih1d1, Aldh16a1, Nucb1, Dbp, Sphk2, Rpl18, Grwd1, ENSMUSG00000110020, Saal1, Tsg101, Fancf, Herc2, Gm34121, Mkrn3, Tm2d3, Selenos, Gm45081, Nr2f2, Fam174b, ENSMUSG00000091890, Akap13, Det1, ENSMUSG00000108791, Aen, Mesp1,
Cib1, Gdpgp1, Ngrn, Vps33b, Sec11a, 2900076A07Rik, Ramac, Efl1, Saxo2, Tlnrd1, Ctxnd1, Map6, Ppme1, C2cd3, Lrrc51, Stim1, Arfip2, ENSMUSG00000089847, Gm45799, Rrp8, Ilk, Taf10, ENSMUSG00000086414, Cyb5r2, Snora3,
Akip1, Tmem41b, Ampd3, B430319F04Rik, Ctr9, Itpripl2, Vps35l, ENSMUSG00000108979, Rexo5, Eri2, Mettl9, ENSMUSG00000053358, Cog7, Gm44987, Ino80e, Hirip3, Taok2, Pagr1a, Pagr1b, Kif22, AI467606, Rnf40, Cfap119, Inpp5f, Gm43580,
Sec23ip, Gm44672, Abraxas2, Edrf1, Pgghg, Rassf7, Pidd1, Tollip, Mrpl23, Tssc4, Slc67a1, Nap1l4, Stxbp2, Map2k7, Gm49320, ENSMUSG00000064618, Lig4, Abhd13, Gm32540, Cars2, Ing1, Xkr5, Gm10060, Ikbkb, Adam5,
Lsm1, Bag4, Rnf170, Hook3, Gm45692, Erlin2, Gm26978, Leprotl1, Saraf, Tusc3, Cenpu, Spcs3, Hpf1, Naf1, Zfp869, Gmip, Sugp1, Mau2, Borcs8, Rfxank, ENSMUSG00000079033, Slc25a42, Uba52, Ifi30, ENSMUSG00000110575,
Use1, Mvb12a, Large1, Tmem184c, Otud4, Tecr, Prkaca, Rfx1, C330011M18Rik, Yju2b, Nacc1, Fbxw9, A230103J11Rik, Dhps, 4921524J17Rik, 1700051O22Rik, Tent4b, Brd7, Gm6658, Irx3, ENSMUSG00000046413, Psme3ip1, Rspry1, Polr2c, Adgrg5,
Usb1, Zfp319, Cfap20, Cbfb, ENSMUSG00000064494, Phaf1, E2f4, Elmo3, Tmem208, Fbxl9, Nrn1l, Slc7a6os, Prmt7, Cog8, Nip7, Nfat5, Dhodh, Vac14, Pdpr, Cfdp1, Adat1, Gan, Hsbp1, Mlycd, Meak7,
Mir7687, 1700016A09Rik, Gins2, ENSMUSG00000097773, Zc3h18, Cdt1, Mc1r, Arv1, Ttc13, Egln1, Map10, Rbm34, Pard3, Zfp1006, Gm10717, Alkbh8, Dcun1d5, Cwc15, Kdm4d, Cep295, Zfp560, ENSMUSG00000110910, Zfp26, Ubl5, Mrpl4,
Dnm2, Ldlr, ENSMUSG00000097155, Zfp653, Gm16845, Gm49318, Ecsit, Rp9, Septin7, Igsf9b, Ntm, Ddx25, Pus3, Hyls1, Pate2, Ccdc15, Zfp202, Gramd1b, Gm16096, 4930546K05Rik, Tbcel, Tlcd5, Hinfp, Hyou1, ENSMUSG00000111088,
Rps25, Trappc4, Ddx6, Arcn1, Ift46, Bace1, Pcsk7, Rnf214, Gm31816, Usp28, Arhgap20, Slc35f2, Skic8, Neil1, Ppcdc, Fam219b, ENSMUSG00000097445, Scamp2, Csk, Stoml1, Tle3, Rplp1, Aagab, Iqch, Dis3l,
Megf11, Ints14, Parp16, Pdcd7, Spg21, Snx1, Ciao2a, Rps27l, Rora, Gtf2a2, Adam10, Gm44503, Dnaaf4, Ddx43, ENSMUSG00000090724, Cox7a2, Tent5a, Cyb5r4, Snx14, Syncrip, Zfp949, Plscr1, Zbtb38, Gm8520, Pxylp1,
Copb2, ENSMUSG00000051074, Dbr1, Amotl2, Trf, Topbp1, Dnajc13, Gm37563, Atp2c1, Tex264, Tusc2, Rhoa, Tcta, Impdh2, Slc25a20, Plxnb1, Map4, Scap, Ccdc12, Gm42470, Glb1, Tmppe, Dync1li1, Dlec1, Oxsr1,
1700020M21Rik, Zbtb47, ENSMUSG00000097820, Zfp445, Zfp105, Bcor, Med14, Gm14634, Usp9x, Vma21, F8a, Hcfc1, Ikbkg, G6pdx, Tab3, Gk, Abcb7, Slc25a53, Apex2, Sms, Rps6ka3
